# granulocyte-macrophage colony-stimulating factor signaling pathway

Organism: Rattus norvegicus
Source: Rat Genome Database Pathway Ontology annotations
Evidence codes: ISO sequence orthology

GM-CSF signaling, like the other hemopoietic cytokines, is involved in the production and activation of hemopoietic cells. The GM-CSF pathway acts on monocytes, macrophages and granulocytes and is also involved in the regulation of T and dendritic cell functions.

Genes annotated directly: ISO from PID (35):
- Ccl2 (C-C motif chemokine ligand 2)
- Cish (cytokine inducible SH2-containing protein)
- Csf2 (colony stimulating factor 2)
- Csf2ra (colony stimulating factor 2 receptor subunit alpha)
- Csf2rb (colony stimulating factor 2 receptor subunit beta)
- Fos (Fos proto-oncogene, AP-1 transcription factor subunit)
- Gab2 (GRB2-associated binding protein 2)
- Grb2 (growth factor receptor bound protein 2)
- Hras (HRas proto-oncogene, GTPase)
- Ikbkb (inhibitor of nuclear factor kappa B kinase subunit beta)
- Inpp5d (inositol polyphosphate-5-phosphatase D)
- Irf8 (interferon regulatory factor 8)
- Jak2 (Janus kinase 2)
- Lyn (LYN proto-oncogene, Src family tyrosine kinase)
- Map2k1 (mitogen activated protein kinase kinase 1)
- Map2k2 (mitogen activated protein kinase kinase 2)
- Mapk1 (mitogen activated protein kinase 1)
- Mapk3 (mitogen activated protein kinase 3)
- Nras (NRAS proto-oncogene, GTPase)
- Osm (oncostatin M)
- Pik3ca (phosphatidylinositol-4,5-bisphosphate 3-kinase, catalytic subunit alpha)
- Pik3r1 (phosphoinositide-3-kinase regulatory subunit 1)
- Pim1 (Pim-1 proto-oncogene, serine/threonine kinase)
- Prkaca (protein kinase cAMP-activated catalytic subunit alpha)
- Prkacb (protein kinase cAMP-activated catalytic subunit beta)
- Ptpn11 (protein tyrosine phosphatase, non-receptor type 11)
- Raf1 (Raf-1 proto-oncogene, serine/threonine kinase)
- Shc1 (SHC adaptor protein 1)
- Sos1 (SOS Ras/Rac guanine nucleotide exchange factor 1)
- Stat1 (signal transducer and activator of transcription 1)
- Stat3 (signal transducer and activator of transcription 3)
- Stat5a (signal transducer and activator of transcription 5A)
- Stat5b (signal transducer and activator of transcription 5B)
- Syk (spleen associated tyrosine kinase)
- Ywhaz (tyrosine 3-monooxygenase/tryptophan 5-monooxygenase activation protein, zeta)

Identifier: PW:0000970
Synonyms: GM-CSF signaling pathway
Parent terms: is a interleukin-3/interleukin-5/GM-CSF mediated signaling pathway
